# sensory perception of light stimulus

Organism: Caenorhabditis elegans
Source: Gene Ontology annotations
Aspect: biological process
Evidence codes: IEA electronic annotation

The series of events required for an organism to receive a sensory light stimulus, convert it to a molecular signal, and recognize and characterize the signal. This is a neurological process.

Genes annotated directly (1):
- pdl-1 (Phosphodiesterase delta-like protein): involved in, IEA

Identifier: GO:0050953
Parent terms: is a sensory perception
